Organism: Mus musculus
Source: Gene Ontology annotations (part 2 of 4)
Aspect: cellular component
Evidence codes: EXP inferred from experiment; HDA high-throughput direct assay; IBA biological aspect of ancestor; IC inferred by curator; IDA direct assay; IEA electronic annotation; IGI genetic interaction; IMP mutant phenotype; IPI physical interaction; ISA sequence alignment; ISM sequence model; ISO sequence orthology; ISS sequence or structural similarity; NAS non-traceable author statement; TAS traceable author statement

Genes annotated directly, continued:
- Fam3d: is active in, IBA | located in, IDA PMID:22226334; IEA
- Fap: located in, EXP PMID:24371721; IEA; ISO
- Fas: located in, IDA PMID:7595210; ISO
- Fbln1: located in, HDA (produced by fibroblast of cardiac tissue) PMID:24006456; IEA; ISO
- Fbln5: located in, IDA PMID:14745449; HDA (produced by fibroblast of cardiac tissue) PMID:24006456; TAS; ISS; 2 more
- Fbln7: located in, IDA PMID:29730503
- Fbn1: located in, HDA (produced by fibroblast of cardiac tissue) PMID:24006456; ISS; IEA; ISO
- Fbn2: is active in, ISO | located in, TAS PMID:11285249; IDA (adjacent to mesenchymal stem cell) PMID:24348270; IDA (part of eye) PMID:24348270; ISS; 2 more
- Fbrs: located in, IDA PMID:7892239
- Fetub: is active in, IBA | located in, TAS PMID:23562279; IEA
- Fga: located in, EXP PMID:7649481; IEA; ISO
- Fgf1: is active in, IBA | located in, IDA PMID:15576401; IDA PMID:19233122; ISS; IEA; 1 more
- Fgf10 (fibroblast growth factor 10): is active in, IBA | located in, IDA PMID:12837279; IDA PMID:15199404; IDA PMID:9393979; IDA PMID:9428423; 2 more
- Fgf2: is active in, IBA | located in, IDA PMID:12417662; IDA PMID:15576401; ISO; ISS; 1 more
- Fgf21: is active in, IBA | located in, IDA PMID:30605666; IEA; ISO
- Fgf23: is active in, IBA | located in, IDA PMID:24259513; ISS; IEA; ISO
- Fgf7 (fibroblast growth factor 7): is active in, IBA | located in, IDA PMID:12837279; IEA; ISO
- Fgf9: is active in, IBA | located in, TAS; ISO; IEA
- Fgfbp1: located in, IDA (part of keratinocyte) PMID:15806171; IEA
- Fgfr2: located in, TAS PMID:12024206; TAS
- Fgl1 (fibrinogen-like protein 1): located in, IDA PMID:30580966; IEA; ISO
- Fjx1: located in, IDA PMID:16145673; IEA
- Fkbpl: located in, IEA; ISO PMID:25767277
- Fkrp: located in, IDA PMID:19900540; IEA; ISO
- Flrt1: is active in, IBA | located in, EXP PMID:21673655; IDA PMID:21673655; IEA
- Flrt2: is active in, IBA | located in, EXP PMID:21673655; IDA PMID:21673655; IEA
- Flrt3: is active in, IBA | located in, EXP PMID:21673655; IDA PMID:21673655; IEA
- Flt1: located in, IDA PMID:25184477; ISO; IEA
- Flt3l: is active in, IBA | located in, IDA PMID:7505204; TAS; IDA PMID:8896402; IEA
- Fn1: located in, HDA (produced by fibroblast of cardiac tissue) PMID:24006456; EXP PMID:36812915; IEA; ISO
- Fndc4: is active in, IBA | located in, IDA PMID:27066907; EXP PMID:34016966; IEA
- Fndc5: is active in, IBA | located in, IDA PMID:22237023; IEA; ISO
- Frzb: is active in, IBA | located in, HDA (produced by fibroblast of cardiac tissue) PMID:24006456; NAS PMID:9178261; IEA
- Fst: is active in, IBA | located in, HDA (produced by fibroblast of cardiac tissue) PMID:24006456; ISS; IEA; ISO
- Fstl1: is active in, IBA | located in, HDA (produced by fibroblast of cardiac tissue) PMID:24006456; IEA
- Fstl3: is active in, IBA | located in, IDA PMID:11739004; HDA (produced by fibroblast of cardiac tissue) PMID:24006456; IEA; ISO
- Furin: located in, TAS; ISS; IEA
- Gars1: located in, EXP PMID:26503042; IEA
- Gas6: is active in, IBA | located in, IDA (part of erythroblast) PMID:18188450; HDA (produced by fibroblast of cardiac tissue) PMID:24006456; IEA; ISO; 1 more
- Gask1a: located in, IDA PMID:30188967; IEA
- Gast: is active in, IBA; ISO | located in, IEA
- Gba1: located in, IDA PMID:19710420
- Gc: located in, EXP PMID:10052453; IEA; ISO
- Gcg: is active in, IBA; ISO | located in, IDA PMID:17693256; IDA PMID:22037645; IEA; ISO
- Gdf10: is active in, IBA | located in, EXP PMID:21712809; IEA; ISO
- Gdf11: is active in, IBA | located in, IDA PMID:12729564; IEA
- Gdf15: is active in, IBA; ISO | located in, IDA PMID:28572090; IDA PMID:29046435; EXP PMID:32694673; EXP PMID:35202387; 5 more
- Gdf2: is active in, IBA; IEA; ISO | located in, IEA; ISS; ISO
- Gdf5: is active in, IBA | located in, IEA; ISS
- Gdf6 (growth differentiation factor 6): is active in, IBA | located in, HDA (produced by fibroblast of cardiac tissue) PMID:24006456; IEA; ISS; ISO
- Gdf7: is active in, IBA | located in, IDA PMID:12741987; IEA
- Gdnf (glial cell line derived neurotrophic factor): is active in, IBA | located in, TAS; ISS; IEA; ISO
- Ggh: located in, HDA (produced by fibroblast of cardiac tissue) PMID:24006456; IEA; ISO
- Gh: is active in, IBA | located in, IDA (part of serum) PMID:15985453; IDA (part of plasma) PMID:7664670; TAS; IEA; 1 more
- Ghr: located in, HDA (produced by fibroblast of cardiac tissue) PMID:24006456; TAS; ISS; IEA; 1 more
- Ghrh: is active in, IBA | located in, IDA PMID:7867561; IDA (part of hypothalamus; adjacent to neuron) PMID:7912976; IDA (part of placenta) PMID:7980597; IEA; 1 more
- Ghrl: is active in, IBA | located in, IDA PMID:10930375; IEA; ISS; ISO
- Gkn3: is active in, IBA | located in, IDA (part of stomach mucosa) PMID:20138039; IEA
- Gla: located in, IDA PMID:19710420; ISS; IEA; ISO
- Glb1: located in, IDA PMID:19710420
- Glb1l: located in, HDA (produced by fibroblast of cardiac tissue) PMID:24006456
- Gldn: is active in, IBA | located in, EXP PMID:17293346; IDA PMID:17293346; IEA; ISO
- Glipr1l1: is active in, IBA | located in, EXP PMID:20219979; IEA
- Glycam1: located in, IDA PMID:14597732
- Gm14744: is active in, IBA | located in, HDA (part of saliva) PMID:27577013; IEA
- Gnrh1: is active in, IBA | located in, IDA PMID:37189369; IEA; ISO
- Gpc4: is active in, IBA | located in, HDA (produced by fibroblast of cardiac tissue) PMID:24006456; IEA
- Gpha2: is active in, IBA | located in, IEA; ISO PMID:12089349
- Gpi1: located in, HDA (produced by fibroblast of cardiac tissue) PMID:24006456; ISS; IEA; ISO
- Gpld1: is active in, IBA | located in, IDA PMID:16219662; IDA PMID:17720976; IEA; ISS; 1 more
- Gpt: located in, IDA PMID:19050265; ISO
- Gpx3: is active in, IBA | located in, HDA (produced by fibroblast of cardiac tissue) PMID:24006456; ISS; IEA; ISO
- Gpx5: located in, IDA PMID:12211066; IDA PMID:19546506; IDA PMID:9110319; IEA
- Grem1: is active in, IBA | located in, IDA PMID:17077323; TAS; IEA; ISO
- Grem2: is active in, IBA | located in, IMP PMID:23063586; IEA
- Grn: is active in, IBA | located in, IDA (part of epiblast cell; part of embryo) PMID:15901638; IDA (part of trophectodermal cell; part of embryo) PMID:15901638; IDA (part of trophectodermal cell; part of trophectoderm) PMID:15901638; HDA (produced by fibroblast of cardiac tissue) PMID:24006456; 6 more
- Grp: is active in, IBA | located in, ISO; ISS; IEA
- Gsdmd: located in, IDA PMID:27383986; IEA
- Gsn: is active in, IBA | located in, HDA (produced by fibroblast of cardiac tissue) PMID:24006456; ISS; IEA; ISO
- Gusb: is active in, IBA | located in, IDA PMID:19710420; IEA; ISO
- Gzma (granzyme A): is active in, IBA | located in, IDA PMID:35482418; ISS; IEA; ISO
- Gzmb: is active in, IBA | located in, IDA PMID:35482418; ISS; IEA; ISO
- Gzmk: is active in, ISS; IBA; IEA; ISO | located in, ISS; IEA; ISO
- H2-M10.1: is active in, IBA; ISO
- H2-M2: is active in, IBA; ISO
- H2-Q10: is active in, IBA; ISO | located in, IDA PMID:3988322; ISO
- Hamp: is active in, IBA; ISO | located in, IDA PMID:11447267; EXP PMID:15124018; IDA (part of serum) PMID:17435114; IDA (part of serum) PMID:24357728; 2 more
- Havcr2: located in, EXP PMID:14556006; IEA
- Hbegf (heparin-binding EGF-like growth factor): is active in, IDA PMID:12621152; IDA PMID:21946538; IBA; ISO PMID:8702723 | located in, IDA PMID:9857183; TAS; IEA; ISO
- Hc: is active in, ISO | located in, IEA; ISS; ISO
- Hdgf: located in, IDA (part of hippocampus; adjacent to CNS neuron (sensu Vertebrata)) PMID:15140875; IDA PMID:21087088; IEA; ISO
- Hexb: is active in, IBA | located in, IDA PMID:19710420; IDA PMID:35482418
- Hgf (hepatocyte growth factor): is active in, IBA | located in, TAS; ISO
- Hgfac: is active in, IBA | located in, EXP PMID:11032833; IEA; ISO
- Hhipl1: is active in, IDA PMID:31163988 | located in, IEA
- Hjv: located in, IDA PMID:14749425; IDA PMID:20065295; IEA; ISO
- Hmcn1: located in, IDA (part of epithelial cell; part of trophectoderm) PMID:17015624; IDA (part of epithelial cell; part of eye) PMID:17015624; IDA (part of epithelial cell; part of skin) PMID:17015624
- Hmcn2: located in, IDA (part of epithelial cell; part of trophectoderm) PMID:17015624
- Hmgb1: is active in, ISO | located in, IDA (part of brain) PMID:12609598; IDA (part of hippocampus; adjacent to CNS neuron (sensu Vertebrata)) PMID:15140875; TAS PMID:20826760; EXP PMID:21319304; 4 more
- Hmgb2: located in, IDA (part of microglial cell) PMID:25306442; IEA; ISO
- Hp: is active in, IBA | located in, HDA (produced by fibroblast of cardiac tissue) PMID:24006456; IEA; ISO
- Hpn: located in, EXP PMID:9395459; IEA
- Hpse: is active in, IDA PMID:27026367 | located in, IEA; ISO
- Hspa1a: is active in, ISO | located in, EXP PMID:14585845; IEA
- Hspbp1: is active in, IEA; ISO
- Hsph1: located in, TAS PMID:12952910; TAS
- Hyal3: located in, EXP PMID:20586096; IEA
- Iapp: is active in, IBA; IEA; ISO | located in, IDA PMID:17693256; IEA; ISS
- Icam4: is active in, IBA | located in, EXP PMID:12406883; IDA PMID:12406883; IEA
- Ide: located in, EXP PMID:21576244; EXP PMID:9830016; IEA; ISO
- Idua: located in, IDA PMID:16979922
- Ifi35: located in, IDA PMID:29038465; ISS; IEA; ISO
- Ifna1: is active in, IBA; ISO | located in, IDA PMID:19130550; IDA PMID:24784232; TAS; IEA; 1 more
- Ifna4: is active in, IBA; ISO | located in, IDA PMID:19130550; IEA; ISO
- Ifna6 (interferon alpha 6): is active in, IBA; ISO | located in, IDA PMID:19130550; IEA; ISO
- Ifna9: is active in, IBA; ISO | located in, IDA PMID:19130550; IEA; ISO
- Ifnar2: located in, IDA PMID:11154225; HDA (produced by fibroblast of cardiac tissue) PMID:24006456; IEA; ISO
- Ifnb1 (interferon beta 1, fibroblast): is active in, IBA; ISO | located in, IDA PMID:17277142; TAS; IEA; ISS; 2 more
- Ifng: is active in, IBA; ISO | located in, IDA PMID:10072077; IDA PMID:11057672; IDA PMID:11728336; IDA PMID:11894098; 17 more
- Ifnl3: is active in, IBA | located in, IDA PMID:16751416; IEA; ISO
- Igf1 (insulin-like growth factor 1): is active in, IBA | located in, IDA (part of serum) PMID:17693256; EXP PMID:21496647; HDA (produced by fibroblast of cardiac tissue) PMID:24006456; IDA (part of serum) PMID:7510770; 3 more
- Igf2: is active in, IBA | located in, IDA PMID:18762576; EXP PMID:28522536; IEA; ISO
- Igfbp1: is active in, IBA | located in, IDA (part of serum) PMID:7510770; IDA (part of serum) PMID:7679139; IEA; ISS; 1 more
- Igfbp2 (insulin-like growth factor binding protein 2): is active in, IBA | located in, HDA (produced by fibroblast of cardiac tissue) PMID:24006456; IDA (part of serum) PMID:7510770; IDA (part of serum) PMID:7679139; IEA; 2 more
- Igfbp3: is active in, IBA | located in, HDA (produced by fibroblast of cardiac tissue) PMID:24006456; IDA (part of serum) PMID:7510770; IDA (part of serum) PMID:7679139; IEA; 1 more
- Igfbp4 (insulin-like growth factor binding protein 4): is active in, IBA | located in, HDA (produced by fibroblast of cardiac tissue) PMID:24006456; IDA (part of serum) PMID:7510770; IDA (part of serum) PMID:7679139; IEA
- Igfbp5: is active in, IBA | located in, EXP PMID:26854565; IEA; ISO
- Igfbp6: is active in, IBA | located in, HDA (produced by fibroblast of cardiac tissue) PMID:24006456; IEA; ISO
- Igfbp7 (insulin-like growth factor binding protein 7): is active in, IBA | located in, HDA (produced by fibroblast of cardiac tissue) PMID:24006456; IEA; ISS; ISO
- Igfl3: is active in, IBA | located in, IDA PMID:21454693; IEA; ISO
- Ighe: located in, IDA PMID:17658279; ISS; IEA; ISO
- Ighg1 (immunoglobulin heavy constant gamma 1 (G1m marker)): located in, IDA PMID:17658279; IDA PMID:9707605; ISO
- Ighg2b: located in, IDA PMID:17658279; TAS; IEA; ISO
- Ighg2c: located in, IDA PMID:17658279; ISO
- Ighg3: located in, IDA PMID:9707605; ISO
- Ighm: located in, EXP PMID:10899913; EXP PMID:11062505; IDA PMID:17658279; IDA PMID:20031218; 3 more
- Ihh: is active in, IBA; ISO | located in, TAS; ISS; IEA; ISO
- Il10: is active in, IBA; ISO | located in, IDA (part of plasma) PMID:10545106; IDA (part of macrophage) PMID:10899905; IDA PMID:10940872; IDA PMID:15220916; 9 more
- Il11: is active in, IEA; ISO | located in, EXP PMID:22253262; IEA; ISO
- Il11ra1: located in, EXP PMID:26876177; ISS; IEA; ISO
- Il12a: is active in, ISO | located in, EXP PMID:1350290; IDA PMID:15220916; EXP PMID:34374750; IDA PMID:7690439; 3 more
- Il12b: is active in, IEA; ISO | located in, IDA PMID:12855817; IDA PMID:12871593; IDA PMID:15220916; IDA PMID:15240714; 10 more
- Il13: is active in, IBA; ISO | located in, IDA PMID:15087456; IDA PMID:15240714; IDA (part of serum) PMID:16275384; IDA PMID:16949315; 6 more
- Il13ra2: located in, IDA (part of plasma) PMID:20007572; IEA
- Il15: is active in, IBA; IEA; ISO | located in, TAS; IEA; ISO
- Il17a (interleukin 17A): is active in, IDA PMID:22727489; IDA PMID:27830702; IEA; ISO | located in, IDA (part of brain) PMID:16239543; IDA PMID:17982105; IDA PMID:18025225; IDA PMID:18997793; 3 more
- Il17c: located in, IDA PMID:17982105; IEA
- Il17f: located in, IDA PMID:17982105; IDA PMID:18025225; IEA; ISO
- Il18: is active in, IDA PMID:30392956; IBA; ISO | located in, IDA PMID:15220916; IDA PMID:16949315; IEA; ISO
- Il19: is active in, IBA; IEA; ISO | located in, IEA
- Il1a: is active in, IBA | located in, IDA (part of keratinocyte) PMID:21148126; IEA; ISS; ISO
- Il1b: is active in, IBA; ISO | located in, IDA (part of peritoneal macrophage) PMID:11016935; IDA PMID:11168643; IDA (part of astrocyte) PMID:15905573; IDA PMID:16423834; 7 more
- Il1rn: is active in, IBA | located in, IDA (part of macrophage) PMID:15240711; IEA; ISS; ISO
- Il2: is active in, IBA; IEA; ISO | located in, IDA PMID:10072077; IDA PMID:11728336; IDA PMID:12874832; IDA PMID:15087456; 9 more
- Il20: is active in, IBA | located in, IDA (part of serum) PMID:21844205; IEA; ISO
- Il21: located in, EXP PMID:11970879; IEA
- Il22: is active in, IDA (part of CD4-positive, alpha-beta T cell) PMID:28811323; IBA | located in, IEA; ISO
- Il23a: is active in, IEA; ISO | located in, EXP PMID:11114383; IDA (part of keratinocyte) PMID:21148126; TAS; IEA; 1 more
- Il24 (interleukin 24): is active in, IBA | located in, IDA PMID:11342597; EXP PMID:18708357; IDA PMID:18708357; IEA; 1 more
- Il27: is active in, IBA | located in, IDA PMID:12121660; TAS; IEA; ISO
- Il3: is active in, IBA; ISO | located in, IDA PMID:7690439; IEA; ISO
- Il31: is active in, IBA | located in, IDA PMID:21182835; IEA; ISO PMID:21182835
- Il33: is active in, IDA PMID:27830702; IDA PMID:28811323; IBA; IEA; 1 more | located in, EXP PMID:35749514; EXP PMID:35794369; IEA; ISO
- Il34: is active in, IBA | located in, IEA; ISO; ISS PMID:18467591
- Il36a: is active in, IBA | located in, IDA (part of macrophage; part of bone marrow) PMID:19717513; IDA PMID:21860022; IEA; ISS; 1 more
- Il36b: is active in, IBA | located in, EXP PMID:19717513; IDA PMID:21860022; IEA; ISO
- Il36g: is active in, IBA | located in, IDA PMID:21860022; IEA; ISS; ISO
- Il4: is active in, ISO | located in, IDA PMID:11057672; IDA PMID:11894098; IDA PMID:15087456; IDA (part of serum) PMID:16275384; 8 more
- Il5: is active in, IBA; ISO | located in, IDA PMID:11057672; IDA PMID:15087456; IDA PMID:15240714; IDA (part of serum) PMID:16275384; 6 more
- Il6: is active in, IDA (part of keratinocyte) PMID:27830702; IBA; ISO | located in, IDA PMID:10549626; IDA (part of peritoneal macrophage) PMID:11016935; IDA PMID:11894098; IDA PMID:12855817; 21 more
- Il6ra: is active in, ISO | located in, EXP PMID:28402851; IEA; ISO
- Il7: is active in, IBA | located in, IDA PMID:8950980; TAS; IEA; ISS; 1 more
- Il9: is active in, IBA; IEA; ISO | located in, IDA PMID:18997793; IDA PMID:30082831; IEA
- Inhba (inhibin beta-A): is active in, IBA; ISO | located in, HDA (produced by fibroblast of cardiac tissue) PMID:24006456; TAS; IEA; ISS; 1 more
- Inhbb: is active in, IBA | located in, HDA (produced by fibroblast of cardiac tissue) PMID:24006456; TAS; IEA; ISO
- Inhca (inhibitor of carbonic anhydrase): is active in, IBA | located in, EXP PMID:17511619; IEA
- Ins1: is active in, IDA PMID:27055260; IDA PMID:9452465; IBA | located in, TAS; IEA; ISO
- Ins2: is active in, IDA PMID:27055260; IDA PMID:9452465; IBA | located in, TAS; IEA; ISO
- Islr: located in, HDA (produced by fibroblast of cardiac tissue) PMID:24006456; IEA
- Itlnb: is active in, IBA | located in, IDA (part of paneth cell) PMID:15265922; ISS; IEA; ISO
- Jchain: located in, EXP PMID:1517233; IEA; ISO
- Kcp: is active in, IBA | located in, IDA PMID:15793581; IEA
- Kirrel3: located in, IDA PMID:12665856; IEA
- Kitl: located in, IDA PMID:14525951; IDA PMID:7690439; TAS; IEA
- Kl: located in, EXP PMID:10631108; EXP PMID:15135068; EXP PMID:16123266; IEA; 2 more
- Klk11: is active in, IBA | located in, IDA PMID:11072088; IEA; ISO
- Klk13: is active in, IBA | located in, IDA PMID:16423834
- Klk1b21: is active in, IBA | located in, IDA PMID:11606460
- Klk1b26: is active in, IBA | located in, IDA PMID:1959648
- Klk8 (kallikrein related-peptidase 8): is active in, IBA | located in, IDA PMID:9556608; IEA
- Krtdap: is active in, IBA | located in, EXP PMID:15256262; IEA; ISO
- Lag3: located in, EXP PMID:15557174; EXP PMID:17245433; IDA PMID:30580966; IEA
- Lama1: located in, HDA (produced by fibroblast of cardiac tissue) PMID:24006456; TAS; IEA; ISO
- Lama5: located in, TAS; IEA; ISO
- Lamb1: located in, TAS; IEA; ISO
- Lamc2: located in, TAS; ISO
- Lao1: located in, IDA PMID:11907037; IEA
- Lbp: is active in, IBA; ISO | located in, IDA (part of peritoneal fluid) PMID:12055258; IDA (part of serum) PMID:12055258; IDA PMID:9338787; IEA; 2 more
- Lcat: is active in, IBA | located in, IDA PMID:10549415; EXP PMID:19065001; EXP PMID:8820107; IEA; 2 more
- Lcn2: is active in, IBA | located in, EXP PMID:12453413; IDA PMID:16377569; EXP PMID:20550936; HDA (produced by fibroblast of cardiac tissue) PMID:24006456; 6 more
- Lcn5: located in, TAS PMID:11058762; EXP PMID:1591332; EXP PMID:2393684; IEA
- Ldlr: located in, HDA (produced by fibroblast of cardiac tissue) PMID:24006456
- Lefty1: is active in, IBA | located in, IDA PMID:15062104; TAS; IEA
- Lep: is active in, IBA | located in, IDA PMID:11387233; IDA PMID:12540600; IDA (part of serum) PMID:17693256; IDA (part of plasma) PMID:20952387; 4 more
- Lgals1: located in, IDA PMID:11839787; HDA (produced by fibroblast of cardiac tissue) PMID:24006456; TAS; ISS; 2 more
- Lgals3: is active in, ISO | located in, HDA (produced by fibroblast of cardiac tissue) PMID:24006456; TAS; ISS; IEA; 1 more
- Lgals3bp (lectin, galactoside-binding, soluble, 3 binding protein): located in, HDA (produced by fibroblast of cardiac tissue) PMID:24006456; ISS; IEA; ISO
- Lgals4: located in, IDA PMID:16786157
- Lgals9: located in, TAS; IEA; ISO
- Lgi1: is active in, IBA | located in, IDA PMID:15857855; ISS; IEA; ISO
- Lgi2: located in, HDA (produced by fibroblast of cardiac tissue) PMID:24006456; IEA
- Lgi4: is active in, IBA | located in, IDA PMID:16341215; IEA
- Lif (leukemia inhibitory factor): is active in, IBA | located in, HDA (produced by fibroblast of cardiac tissue) PMID:24006456; IEA; ISO
- Lifr: located in, IDA PMID:1915266; IEA
- Lipc: is active in, IBA | located in, IDA PMID:15995171; ISS; IEA; ISO
- Liph (lipase H): is active in, IBA | located in, ISS; IEA; ISO; ISO PMID:12213196
- Lox: is active in, IBA | located in, HDA (produced by fibroblast of cardiac tissue) PMID:24006456; IDA PMID:27432961; ISS; IEA; 1 more
- Loxl1: is active in, IBA | located in, IDA PMID:14745449; HDA (produced by fibroblast of cardiac tissue) PMID:24006456; IEA; ISO
- Loxl2: is active in, IBA | located in, HDA (produced by fibroblast of cardiac tissue) PMID:24006456; ISS; IEA; ISO
- Loxl3: is active in, IBA | located in, HDA (produced by fibroblast of cardiac tissue) PMID:24006456; IDA PMID:26954549; IEA; ISO
- Loxl4: is active in, IBA | located in, IDA PMID:11292829; IEA; ISS PMID:11292829
- Lpl: is active in, IGI with UniProtKB:P06858 PMID:25589507; IBA | located in, IDA PMID:15178420; EXP PMID:17403372; EXP PMID:25066055; TAS; 2 more
- Lrg1: located in, IDA PMID:23868260; ISO
- Lrp8: located in, EXP PMID:12426372; EXP PMID:12871934; IDA PMID:15950758; IEA
- Lrrc17: located in, IDA PMID:19336404; IEA
- Ltbp3: located in, IDA PMID:7730318; ISS; IEA; ISO
- Ly96: located in, EXP PMID:10891475; IEA; ISO
- Lypd8: is active in, IBA | located in, IDA PMID:27027293; IEA
- Lyzl4: located in, IDA PMID:21444326; IEA
- Man2a1: located in, IDA PMID:19710420
- Manba: located in, IDA PMID:19710420
- Manf: located in, EXP PMID:17507765; EXP PMID:23956175; EXP PMID:30710085; IEA; 1 more
- Masp1: is active in, IBA; ISO; ISS | located in, IDA PMID:18424734; EXP PMID:8133044; IEA; ISS; 1 more
- Matn2: located in, HDA (produced by fibroblast of cardiac tissue) PMID:24006456; IEA
- Matn3: located in, EXP PMID:23956175; IEA
- Mbl1: is active in, IBA | located in, IDA (part of serum) PMID:15148336; EXP PMID:1637828; EXP PMID:25419660; IEA; 1 more
- Mbl2: is active in, IBA | located in, IDA (part of serum) PMID:15148336; ISS; IEA; ISO
- Mcfd2: located in, ISO PMID:12832409
- Mcpt1: is active in, IBA | located in, IDA PMID:23460747; IEA
- Mcpt8: is active in, IBA | located in, HDA (produced by fibroblast of cardiac tissue) PMID:24006456; IEA
- Mdfic: located in, EXP PMID:35235341; IEA
- Metrn: is active in, IBA | located in, IDA PMID:15085178; IEA
- Metrnl: is active in, IBA | located in, HDA (produced by fibroblast of cardiac tissue) PMID:24006456; IDA (part of adipose tissue) PMID:24393292; IDA PMID:24906147; IEA
- Mfge8: is active in, IBA | located in, IDA PMID:12000961; HDA (produced by fibroblast of cardiac tissue) PMID:24006456; IEA
- Mia (MIA SH3 domain containing): located in, TAS PMID:11839810; IEA
- Mif: is active in, IBA | located in, IDA PMID:11756671; IDA (produced by macrophage; existence overlaps cellular response to lipopolysaccharide; part of blood plasma) PMID:21817065; HDA (produced by fibroblast of cardiac tissue) PMID:24006456; IEA; 1 more
- Minpp1: is active in, ISS; IBA; IEA; ISO | located in, ISS; IEA
- Mme: is active in, IMP (part of islets of Langerhans) PMID:28559246
- Mmel1: located in, TAS PMID:10542292; IEA; ISO
- Mmp12 (matrix metallopeptidase 12): located in, HDA (produced by fibroblast of cardiac tissue) PMID:24006456; IDA PMID:24784232; TAS; IEA; 1 more
- Mmp13: is active in, IBA | located in, TAS; IEA; ISO
- Mmp19: is active in, IBA | located in, HDA (produced by fibroblast of cardiac tissue) PMID:24006456; TAS
- Mmp2: is active in, IBA | located in, HDA (produced by fibroblast of cardiac tissue) PMID:24006456; IDA PMID:22509276; ISO; IEA; 1 more
- Mmp3 (matrix metallopeptidase 3): located in, HDA (produced by fibroblast of cardiac tissue) PMID:24006456; TAS; ISO
- Mmp7: is active in, IBA | located in, TAS; ISO
- Mmp8: located in, HDA (produced by fibroblast of cardiac tissue) PMID:24006456; ISS; ISO; IEA
- Mmp9: is active in, IBA | located in, ISS; ISO; IEA
- Mmrn1: is active in, ISO | located in, ISS; IEA; ISO
- Msln: located in, HDA (produced by fibroblast of cardiac tissue) PMID:24006456; IEA; ISO
- Mstn: is active in, IBA | located in, IDA PMID:12595574; EXP PMID:14671324; TAS; IEA; 1 more
- Mtcl2: located in, IDA PMID:20813965; IEA; ISO
- Muc2: located in, EXP PMID:18806221; EXP PMID:19432394; IEA; ISO
- Muc5ac: located in, IDA PMID:23272068; IEA; ISO
- Muc5b: located in, IDA PMID:23272068; IEA
- Mup1: is active in, IBA | located in, IDA (adjacent to vomeronasal sensory neuron) PMID:17935991; IDA PMID:19258313; IDA PMID:6643987; IEA
- Mup2: is active in, IBA | located in, IDA PMID:2824995; ISS; IEA
- Mup20: is active in, IBA | located in, EXP PMID:15934926; IDA (part of urine) PMID:20525243; IDA PMID:25279835; IDA PMID:28522864; 1 more
- Mup3: is active in, IBA | located in, IDA PMID:2824995; ISS; IEA
- Mup4 (major urinary protein 4): is active in, IBA | located in, IDA PMID:2824995; ISS; IEA
- Mup8: is active in, IBA | located in, IDA (part of urine) PMID:21398415; IEA
- Mydgf: is active in, IBA | located in, IDA PMID:15378209; HDA (produced by fibroblast of cardiac tissue) PMID:24006456; IDA PMID:25581518; IEA; 1 more
- Myoc: is active in, IBA | located in, IDA PMID:12019210; IDA PMID:16392033; IEA; ISO; 1 more
- Mzb1: is active in, IBA | located in, IDA PMID:21688198; IEA; ISO
- Naxe: located in, EXP PMID:18202122; IDA (adjacent to sperm) PMID:18202122; IEA; ISO
- Ndnf: is active in, ISO | located in, EXP PMID:18757743; ISS; IEA; ISO
- Ndp: located in, IDA PMID:15035989; IEA; ISO
- Nell2: is active in, IBA | located in, IDA PMID:32499443; TAS; IEA; ISO
- Nenf: located in, IDA PMID:15605373; IEA; ISO
- Nepn: located in, EXP PMID:16990280; IDA PMID:16990280; IEA
- Ngf: is active in, IBA | located in, EXP PMID:1284621; HDA (produced by fibroblast of cardiac tissue) PMID:24006456; TAS; IEA; 1 more
- Ngp: is active in, IBA | located in, IDA PMID:21518852; IEA
- Nicol1: is active in, IBA | located in, IDA PMID:37095084; IDA PMID:38625739; IEA
- Nid2: is active in, IBA | located in, TAS
- Ninj1: is active in, ISO | located in, EXP PMID:23142597; EXP PMID:32883094; IEA
- Nlrp3: located in, EXP PMID:24952504; IEA; ISO
- Nmb: is active in, IBA | located in, IDA PMID:34133943; IEA
- Nmi: located in, IDA PMID:29038465; ISS; IEA; ISO
- Nmu: is active in, ISO | located in, IEA
- Nodal: is active in, IBA | located in, IDA PMID:12052855; TAS PMID:8429908; TAS; IEA; 1 more
- Nog: is active in, IBA | located in, IDA PMID:15110716; IDA PMID:24835669; TAS; IEA; 1 more
- Notch2 (notch 2): located in, TAS; IEA
- Npb: located in, IEA; ISO PMID:12118011
- Npc1: located in, IDA PMID:22065762
- Npc2: located in, EXP PMID:10863096; EXP PMID:12591949; EXP PMID:21315718; HDA (produced by fibroblast of cardiac tissue) PMID:24006456; 2 more
- Npnt: located in, IDA PMID:19944102; TAS; IEA
- Nppa: is active in, IBA | located in, IDA PMID:15452027; IEA; ISS; ISO
- Nppb: is active in, IBA | located in, EXP PMID:8182124; IEA; ISO
- Nppc: is active in, IEA; ISO | located in, TAS PMID:7698765; IEA; ISO
- Npvf: is active in, IEA; ISO | located in, ISS; IEA
- Npy: is active in, IBA | located in, IDA PMID:37545877; IEA; ISS; ISO
- Nrcam: located in, EXP PMID:20188654; IEA
- Nrg1: is active in, IDA PMID:16446434; IGI with Map2k2 PMID:21220101; IBA; ISO PMID:19632177; 2 more | located in, ISS; IEA; ISO
- Nrg2: is active in, IDA PMID:16446434; IDA PMID:9168115; IPI with UniProtKB:Q15303 PMID:9168115; IDA PMID:9742126; 2 more | located in, TAS; IEA
- Nrg3: is active in, IDA PMID:30049711; IPI with UniProtKB:Q15303 PMID:9275162; IBA; ISO PMID:12466964 | located in, IEA
- Nrg4: is active in, IPI with UniProtKB:Q15303 PMID:12466964 | located in, IEA
- Nrn1: located in, IDA PMID:18265009
- Nrn1l: located in, IDA PMID:18265009
- Nrtn: is active in, IDA PMID:8945474; IBA | located in, IEA
- Ntn1: located in, EXP PMID:7604039; TAS; ISS; IEA; 1 more
- Ntn3: located in, IDA PMID:10381568; TAS; IEA
- Nucb2 (nucleobindin 2): located in, EXP PMID:10915798; IEA; ISO
- Obp2a: is active in, IBA | located in, IDA PMID:21135134; IEA

GO term: extracellular region
The space external to the outermost structure of a cell. For cells without external protective or external encapsulating structures this refers to space outside of the plasma membrane. This term covers the host cell environment outside an intracellular parasite.
Identifier: GO:0005576
Synonyms: extracellular
Parent terms: is a cellular anatomical structure
Child terms with annotated genes: external encapsulating structure (570); hyaluranon cable (2); synaptic cleft (33); extracellular organelle (138); mucus layer (12); blood microparticle (10); perivitelline space (1); perisynaptic space (4); extracellular protein-containing complex (174)
